iModulon: YieP iModulon
Species: Escherichia coli K-12 MG1655
Database: iModulonDB, dataset precise815
Regulator: YieP
Category: Membrane Homeostasis
Overlap with the known regulon: precision 60%, recall 100%
Method: independent component analysis of an RNA expression compendium
Expression variance explained: 0.10%

Member genes:
- ykgE (b0306): putative lactate utilization oxidoreductase YkgE [Energy production and conversion]
- ykgF (b0307): putative amino acid dehydrogenase with NAD(P)-binding domain and ferridoxin-like domain [Energy production and conversion]
- ykgG (b0308): DUF162 domain-containing lactate utilization protein YkgG [Function unknown]
- dauA (b1206): aerobic C4-dicarboxylate transporter DauA [Inorganic ion transport and metabolism]
- cfa (b1661): cyclopropane fatty acyl phospholipid synthase [Cell wall/membrane/envelope biogenesis]
- yohJ (b2141): PF03788 family membrane protein YohJ [Function unknown]
- yohK (b2142): PF04712 family membrane protein YohK [Cell wall/membrane/envelope biogenesis]
- cdd (b2143): cytidine/deoxycytidine deaminase [Nucleotide transport and metabolism]
- yieP (b3755): putative transcriptional regulator YieP [Transcription]
- adiY (b4116): DNA-binding transcriptional activator AdiY [Transcription]
